embryonic axis specification
Danio rerio, ZFIN single-gene phenotypes, by affected structure or process

The establishment, maintenance and elaboration of a pattern along a line or a point in an embryo.

Identifier: GO:0000578
Parent terms: is a axis specification; is a embryonic pattern specification
Child terms with annotated genes: zygotic specification of dorsal/ventral axis (2); anterior/posterior axis specification, embryo (1); somite rostral/caudal axis specification (4)
Aspect: biological process

Genes whose perturbation gives this phenotype (1):
- ndr1 (nodal-related 1): (disrupted) ndr1<hi975Tg/hi975Tg> ZDB-PUB-081203-33

Further genes annotated to more specific terms (7):
- buc (bucky ball)
- churc1 (churchill domain containing 1)
- gon4lb (gon-4 like b)
- her1 (hairy-related 1)
- pou5f3 (POU domain, class 5, transcription factor 3)
- sox19b (SRY-box transcription factor 19b)
- zeb2a (zinc finger E-box binding homeobox 2a)
